Organism: Macaca mulatta
Source: Gene Ontology annotations
Aspect: biological process
Evidence codes: IBA biological aspect of ancestor

Genes annotated directly (1):
- LHCGR (luteinizing hormone/choriogonadotropin receptor): involved in, IBA

Further genes annotated to more specific terms (11):
- BMPR1B (bone morphogenetic protein receptor type 1B)
- FSHB (follicle stimulating hormone subunit beta)
- FSHR (follicle stimulating hormone receptor)
- INHBA (inhibin subunit beta A)
- NPPC (natriuretic peptide C)
- NPR2 (natriuretic peptide receptor 2)
- NRIP1 (nuclear receptor interacting protein 1)
- SLIT2 (slit guidance ligand 2)
- SLIT3 (slit guidance ligand 3)
- TNFAIP6 (TNF alpha induced protein 6)
- ZNF830 (zinc finger protein 830)

GO term: ovulation cycle process
A process involved in the sexual cycle seen in females, often with physiologic changes in the endometrium that recur at regular intervals during the reproductive years.
Identifier: GO:0022602
Parent terms: is a reproductive process; is a rhythmic process; part of ovulation cycle
Child terms with annotated genes: ovulation from ovarian follicle (1); ovarian follicle rupture (1); preantral ovarian follicle growth (1); antral ovarian follicle growth (4); ovarian cumulus expansion (2); luteinization (1); luteolysis (2); follicle-stimulating hormone signaling pathway (3); progesterone secretion (1)
